Organism: Homo sapiens
Source: Gene Ontology annotations
Aspect: cellular component
Evidence codes: IEA electronic annotation

Genes annotated directly: part of, IEA (5):
Homo sapiens (human) HSALNT0278423, Homo sapiens (human) ncRNA, Homo sapiens (human) non-protein coding lnc-SERHL2-4:1, Homo sapiens (human) non-protein coding lnc-SERHL2-4:2, Homo sapiens (human) RNA, U12 small nuclear

Complexes and other annotated entities (5):
- HSALNT0282298: part of, IEA
- non-coding RNA: part of, IEA
- non-protein coding lnc-RBM10-2:1: part of, IEA
- non-protein coding lnc-RBM10-2:2: part of, IEA
- small nuclear RNA: part of, IEA

GO term: U12 snRNP
A ribonucleoprotein complex that contains small nuclear RNA U12, a heptameric ring of Sm proteins, as well as several proteins that are unique to the U12 snRNP, most of which remain associated with the U12 snRNA both while the U12 snRNP is free or assembled into a series of spliceosomal complexes.
Identifier: GO:0005693
Synonyms: snRNP U12
Parent terms: is a spliceosomal snRNP complex
